# leucine zipper domain binding

Organism: Macaca mulatta
Source: Gene Ontology annotations
Aspect: molecular function
Evidence codes: IEA electronic annotation

Binding to a leucine zipper domain, a protein secondary structure exhibiting a periodic repetition of leucine residues at every seventh position over a distance covering eight helical turns.

Genes annotated directly: enables, IEA (7):
- ATF2 (activating transcription factor 2)
- DDIT3 (DNA damage inducible transcript 3)
- AATF (apoptosis antagonizing transcription factor)
- NRL (neural retina leucine zipper)
- ATF4 (activating transcription factor 4)
- CRX (cone-rod homeobox)
- PAWR (pro-apoptotic WT1 regulator)

Identifier: GO:0043522
Synonyms: leucine zipper binding
Parent terms: is a LRR domain binding
